# Regulation of IFNA signaling

Organism: Homo sapiens
Source: Harmonizome dataset Reactome Pathways 2014
Set type: pathway

Genes (25):
STAT2, IFNA14, USP18, IFNA17, IFNA10, IFNA21, IFNA5, IFNA16, IFNA6, IFNA2, IFNA4, SOCS3, IFNA8, IFNA1, TYK2, IFNB1, IFNAR2, JAK1, IFNA7, STAT1, PTPN11, IFNAR1, SOCS1, PTPN6, PTPN1

Link: http://www.reactome.org/PathwayBrowser/#/R-HSA-912694
